Structure: ABplaapppa
Species: Caenorhabditis elegans
Database: Alliance of Genome Resources curated wild-type expression
Description: Embryonic cell of pedigree ABplaapppa, precursor of embryonic large hypodermal syncytium.
Identifier: WBbt:0006735
Synonyms: hyp7
Parent terms: is a embryonic cell; is a hyp7 precursor cell

Genes expressed here (3):
- ten-1 (EGF-like domain-containing protein;Teneurin-1;Tox-GHH domain-containing protein): (Nematoda Life Stage, in situ reporter) PMID:15936327
- egl-18 (Putative transcription factor egl-18): (Nematoda Life Stage, in situ reporter) PMID:11532911
- elt-6 (Transcription factor elt-6): (Nematoda Life Stage, in situ reporter) PMID:11532911
